Organism: Schizosaccharomyces pombe
Source: PomBase single-locus phenotype annotations

Genes whose perturbation gives this phenotype (1):
- ade4 (amidophosphoribosyltransferase Ade4): aza1-1 (unknown, Not assayed or wild type, Enzyme assay data) PMID:4314233

Phenotype: decreased GMP binding
A molecular function phenotype in which occurrence of GMP binding by a gene product (usually a protein) in a mutant is decreased. The affected gene product may be encoded by the mutated gene, or by a different gene.
Identifier: FYPO:0002311
Synonyms: reduced GMP binding
Parent terms: is a abnormal GMP binding
